Organism: Mus musculus
Source: Mouse Genome Informatics, Mammalian Phenotype annotations of single-gene genotypes

Genes whose perturbation gives this phenotype (10):
- Dh (dominant hemimelia): Dh/Dh<+> PMID:14444358; Dh/Dh<+> PMID:10590396
- Gli3 (GLI-Kruppel family member GLI3): Gli3<Xt>/Gli3<Xt> PMID:6049666
- Il6st (interleukin 6 signal transducer): Il6st<tm1Kish>/Il6st<tm1Kish> PMID:14617570
- Zbtb16 (zinc finger and BTB domain containing 16): Zbtb16<lu>/Zbtb16<lu>
- Phospho1 (phosphatase, orphan 1): Phospho1<m1Jlm>/Phospho1<m1Jlm> PMID:20684022
- Fgfr3 (fibroblast growth factor receptor 3): Fgfr3<tm5.1Cxd>/Fgfr3<+> PMID:11181569; Fgfr3<tm1Llm>/Fgfr3<+> PMID:19073250
- Ccn2 (cellular communication network factor 2): Ccn2<tm1Kml>/Ccn2<tm1Kml> PMID:12736220
- Fstl1 (follistatin-like 1): Fstl1<tm1.2Mvdh>/Fstl1<tm1.2Mvdh> PMID:21826198
- Tba: Tba/Tba<+>
- Dbf (doublefoot): Dbf/Dbf<+> PMID:9062079

Phenotype: bowed fibula
increased curvature of the lateral and smaller bone of the lower limb
Identifier: MP:0004372
Synonyms: bent fibula
Parent terms: is a abnormal fibula morphology
